Relations of Homo sapiens GSK3A in curated interaction databases, through Pathway Commons

GSK3A interacts with ACACA (BioGRID) [PMID 36779422]; ACACB (BioGRID) [PMID 33961781]; ACIN1 (BioGRID) [PMID 27684187]; ACR (IntAct/BioGRID) [PMID 30824926]; ACTN4 (BioGRID) [PMID 36779422]; ADD1 (BioGRID) [PMID 36779422]; ADD3 (BioGRID) [PMID 36779422]; AFAP1 (BioGRID) [PMID 36779422]; AFTPH (BioGRID) [PMID 36779422]; AHDC1 (BioGRID) [PMID 27684187]; AK2 (BioGRID) [PMID 36736316]; AKAP11 (IntAct/BioGRID) [PMID 30824926, 33961781, 36779422]; AKAP9 (IntAct/BioGRID) [PMID 23602568]; AKT1 (BioGRID/HPRD) [PMID 11035810, 11509608, 11546794, 14645548, 14701753, 15678105 and 8 more]; ALKBH3 (IntAct/BioGRID) [PMID 30824926]; ALMS1 (BioGRID) [PMID 36779422]; ANKHD1 (BioGRID) [PMID 36779422]; ANKRD28 (BioGRID) [PMID 36779422]; ANKS1A (BioGRID) [PMID 36779422]; AP3D1 (IntAct/BioGRID) [PMID 30824926]; APC (BioGRID) [PMID 36779422]; APP (IntAct) [PMID 16446437]; AR (BioGRID) [PMID 15361837]; ARFGEF3 (BioGRID) [PMID 36779422]; ARG1 (IntAct/BioGRID) [PMID 30824926].
GSK3A interacts with ARHGAP21 (BioGRID) [PMID 36779422]; ARHGAP29 (BioGRID) [PMID 36779422]; ARHGAP35 (BioGRID) [PMID 36779422]; ARHGEF11 (BioGRID) [PMID 20368287]; ARHGEF12 (BioGRID) [PMID 36779422]; ARSG (IntAct/BioGRID) [PMID 28514442, 33961781]; ASCC3 (BioGRID) [PMID 36779422]; ATG2B (BioGRID) [PMID 36779422]; ATIC (BioGRID) [PMID 36736316]; AURKAIP1 (IntAct/BioGRID) [PMID 30824926]; AXIN1 (IntAct/BioGRID) [PMID 17318175, 17510365, 19131971, 23602568, 23959799, 26496610 and 6 more]; AXIN2 (IntAct/BioGRID) [PMID 23602568, 30824926, 33961781, 36736316]; BAIAP2L1 (BioGRID) [PMID 36779422]; BCAR1 (BioGRID) [PMID 33001583]; BCCIP (IntAct/BioGRID) [PMID 30824926]; BCL2L1 (BioGRID) [PMID 22617334]; BCL3 (BIND/HPRD) [PMID 15469820]; BCLAF1 (BioGRID) [PMID 27684187]; BCR (BioGRID) [PMID 36779422]; BICD1 (IntAct/BioGRID/HPRD) [PMID 17139249, 28718761]; BRSK1 (IntAct/BioGRID) [PMID 32707033]; BTF3 (BioGRID) [PMID 36779422]; C11orf87 (BioGRID) [PMID 33961781]; C11orf98 (IntAct/BioGRID) [PMID 30824926]; CALCOCO2 (BioGRID) [PMID 33545068].
GSK3A interacts with CAMSAP1 (BioGRID) [PMID 36779422]; CAMSAP2 (BioGRID) [PMID 36779422]; CAV1 (BioGRID) [PMID 36779422]; CAVIN1 (BioGRID) [PMID 36779422]; CCDC124 (BioGRID) [PMID 36779422]; CCDC138 (BioGRID) [PMID 36779422]; CCDC174 (IntAct/BioGRID) [PMID 30824926]; CCDC43 (BioGRID) [PMID 36779422]; CCDC6 (BioGRID) [PMID 36779422]; CCDC88A (BioGRID) [PMID 36779422]; CCP110 (BioGRID) [PMID 36779422]; CCT5 (BioGRID) [PMID 27684187]; CDC37 (BioGRID) [PMID 36779422]; CDR2 (BioGRID) [PMID 36779422]; CEP131 (BioGRID) [PMID 36779422]; CEP152 (BioGRID) [PMID 36779422]; CEP170B (BioGRID) [PMID 36779422]; CEP192 (BioGRID) [PMID 36779422]; CEP350 (BioGRID) [PMID 36779422]; CEP43 (BioGRID) [PMID 36779422]; CEP97 (BioGRID) [PMID 36779422]; CFTR (IntAct) [PMID 36012204]; CHTF18 (BioGRID) [PMID 27684187]; CHTOP (IntAct/BioGRID) [PMID 30824926]; CIP2A (BioGRID) [PMID 36779422].
GSK3A interacts with CLASP1 (BioGRID) [PMID 36779422]; CLASP2 (BioGRID) [PMID 36779422]; CNTROB (IntAct/BioGRID) [PMID 30824926]; COBL (BioGRID) [PMID 36779422]; CPZ (IntAct/BioGRID) [PMID 30824926]; CREB1 (BioGRID) [PMID 14635195]; CREM (HPRD) [PMID 8404858]; CRYBG1 (IntAct/BioGRID) [PMID 26496610]; CRYBG3 (BioGRID) [PMID 33961781, 36779422]; CTNNA1 (IntAct/BioGRID) [PMID 26496610]; CTNNB1 (IntAct/BioGRID) [PMID 17510365, 25897075, 26496610, 27684187]; CTNND1 (BioGRID) [PMID 36779422]; CTTNBP2NL (BioGRID) [PMID 36779422]; CUL4B (BioGRID) [PMID 30945288]; CYLD (BioGRID) [PMID 36779422]; DAB2 (BioGRID) [PMID 36779422]; DCAF6 (BioGRID) [PMID 36688959]; DCAF8 (IntAct/BioGRID) [PMID 30824926]; DCP1A (BioGRID) [PMID 36779422]; DCP1B (IntAct/BioGRID) [PMID 30824926, 36779422]; DDHD2 (BioGRID) [PMID 36779422]; DDI1 (IntAct/BioGRID) [PMID 30824926]; DDX3X (BioGRID) [PMID 27684187]; DDX5 (BioGRID) [PMID 27684187]; DDX54 (BioGRID) [PMID 27684187].
GSK3A interacts with DEAF1 (IntAct/BioGRID) [PMID 20368287, 30824926]; DEFA5 (BioGRID) [PMID 33961781]; DENND4A (BioGRID) [PMID 36779422]; DENND4C (BioGRID) [PMID 36779422]; DHX15 (BioGRID) [PMID 27684187]; DICER1 (BioGRID) [PMID 36779422]; DLG5 (BioGRID) [PMID 36779422]; DNAJB1 (IntAct/BioGRID) [PMID 30824926]; DOCK7 (BioGRID) [PMID 36779422]; DRC1 (IntAct/BioGRID) [PMID 30824926]; DST (BioGRID) [PMID 36779422]; EBNA1BP2 (BioGRID) [PMID 21220517]; ECD (BioGRID) [PMID 36779422]; EDC3 (BioGRID) [PMID 36779422]; EDC4 (BioGRID) [PMID 36779422]; EEF1G (IntAct/BioGRID) [PMID 30824926]; EIF2B5 (HPRD) [PMID 11500362]; EIF2S2 (BioGRID) [PMID 27684187]; EIF3A (BioGRID) [PMID 36779422]; EIF4ENIF1 (BioGRID) [PMID 36779422]; EIF4H (BioGRID) [PMID 36779422]; ENTR1 (BioGRID) [PMID 36779422]; ERBIN (BioGRID) [PMID 36779422]; ERC1 (BioGRID) [PMID 36779422]; ESYT2 (BioGRID) [PMID 36779422].
GSK3A interacts with EWSR1 (BioGRID) [PMID 27684187]; FAM120A (BioGRID) [PMID 36779422]; FAM193A (BioGRID) [PMID 36779422]; FAM193B (BioGRID) [PMID 20368287, 36779422]; FBXO42 (IntAct/BioGRID) [PMID 28514442, 30824926, 33961781, 36779422]; FCGR2B (IntAct/BioGRID) [PMID 26186194, 28514442, 33961781]; FMR1 (BioGRID) [PMID 27684187]; FNIP1 (BioGRID) [PMID 36779422]; FOXM1 (BioGRID) [PMID 26912724]; FRAT1 (IntAct/BioGRID) [PMID 10481074, 23602568, 26496610, 33961781]; FRAT2 (BioGRID) [PMID 33961781]; FXR1 (BioGRID) [PMID 27684187]; FXR2 (BioGRID) [PMID 27684187]; G3BP1 (BioGRID) [PMID 27684187]; GAB1 (BioGRID) [PMID 36779422]; GAPVD1 (BioGRID) [PMID 36779422]; GGCT (IntAct/BioGRID) [PMID 30824926]; GLI3 (BioGRID) [PMID 16371461]; GLUD1 (BioGRID) [PMID 27684187]; GOLGA3 (BioGRID) [PMID 36779422]; GOLGA6C (IntAct/BioGRID) [PMID 30824926]; GSK3B (IntAct/BioGRID) [PMID 17139249, 33961781, 35271311, 36779422]; GSKIP (IntAct/BioGRID) [PMID 20368287, 23602568, 27684187, 33961781, 35271311, 36736316 and 1 more]; GTF2F2 (BioGRID) [PMID 36736316]; H2AC7 (IntAct/BioGRID) [PMID 30824926].
GSK3A interacts with H2AZ2 (IntAct/BioGRID) [PMID 30824926]; H2BC12 (IntAct/BioGRID) [PMID 30824926]; H4C1 (IntAct/BioGRID) [PMID 30824926]; H4C11 (IntAct/BioGRID) [PMID 30824926]; H4C12 (IntAct/BioGRID) [PMID 30824926]; H4C13 (IntAct/BioGRID) [PMID 30824926]; H4C14 (IntAct/BioGRID) [PMID 30824926]; H4C15 (IntAct/BioGRID) [PMID 30824926]; H4C16 (IntAct/BioGRID) [PMID 30824926]; H4C2 (IntAct/BioGRID) [PMID 30824926]; H4C3 (IntAct/BioGRID) [PMID 30824926]; H4C4 (IntAct/BioGRID) [PMID 30824926]; H4C5 (IntAct/BioGRID) [PMID 30824926]; H4C6 (IntAct/BioGRID) [PMID 30824926]; H4C8 (IntAct/BioGRID) [PMID 30824926]; H4C9 (IntAct/BioGRID) [PMID 30824926]; HBS1L (BioGRID) [PMID 36779422]; HDAC1 (BioGRID) [PMID 27684187]; HDAC6 (BioGRID) [PMID 22022450]; HECTD1 (BioGRID) [PMID 36779422]; HELB (BioGRID) [PMID 36779422]; HLA-A (IntAct) [PMID 34591642]; HMBS (IntAct/BioGRID) [PMID 30824926]; HMGN1 (IntAct/BioGRID) [PMID 30824926]; HNRNPK (BioGRID) [PMID 27684187].
GSK3A interacts with HNRNPM (IntAct/BioGRID) [PMID 30824926]; HNRNPR (BioGRID) [PMID 27684187]; HNRNPU (BioGRID) [PMID 27684187]; HSF1 (HPRD) [PMID 12665592]; HSP90AA1 (IntAct/BioGRID) [PMID 22939624, 30824926]; HSP90AB1 (IntAct/BioGRID) [PMID 22939624, 30824926]; HSPA5 (IntAct/BioGRID) [PMID 30824926]; HTT (IntAct) [PMID 32814053]; IBTK (BioGRID) [PMID 36779422]; IGF2BP3 (BioGRID) [PMID 36779422]; INPPL1 (BioGRID) [PMID 36779422]; KANK1 (BioGRID) [PMID 27684187]; KANK2 (BioGRID) [PMID 36736316, 36779422]; KEAP1 (BioGRID) [PMID 36779422]; KHDRBS1 (BioGRID) [PMID 27684187]; KIAA0586 (BioGRID) [PMID 36779422]; KIAA1191 (BioGRID) [PMID 36779422]; KIAA1671 (BioGRID) [PMID 36779422]; KIDINS220 (BioGRID) [PMID 36779422]; KIF21A (BioGRID) [PMID 27684187]; KIF26B (BioGRID) [PMID 36779422]; KLF5 (BioGRID) [PMID 33961781]; KPNA2 (BioGRID) [PMID 27684187]; KRBA1 (IntAct/BioGRID) [PMID 20368287]; LARP1B (BioGRID) [PMID 36779422].
GSK3A interacts with LCOR (IntAct) [PMID 35914814]; LDHA (IntAct/BioGRID) [PMID 30824926]; LIMD1 (BioGRID) [PMID 36779422]; LMBR1L (BioGRID) [PMID 31073040]; LPP (BioGRID) [PMID 36779422]; LRCH2 (BioGRID) [PMID 36779422]; LRP6 (IntAct/BioGRID) [PMID 16365045, 30824926]; LRRC37A2 (IntAct/BioGRID) [PMID 30824926]; LRRK2 (IntAct) [PMID 31046837]; LRSAM1 (HPRD) [PMID 14635195]; LSG1 (BioGRID) [PMID 36779422]; LTF (IntAct/BioGRID) [PMID 30824926]; LTV1 (BioGRID) [PMID 36779422]; LUZP1 (BioGRID) [PMID 36779422]; LZTS2 (BioGRID) [PMID 36779422]; MACF1 (BioGRID) [PMID 36779422]; MAEA (IntAct/BioGRID) [PMID 30824926]; MAGED2 (BioGRID) [PMID 36779422]; MAP1A (BioGRID) [PMID 36779422]; MAP1LC3B (BioGRID) [PMID 33545068]; MAP2 (BioGRID) [PMID 33961781]; MAP3K11 (IntAct/BioGRID) [PMID 20368287]; MAP7 (BioGRID) [PMID 36779422]; MAP7D3 (BioGRID) [PMID 36779422]; MAPT (IntAct/BioGRID/HPRD) [PMID 7931292, 16446437, 17045592, 35063084].
GSK3A interacts with MARK2 (BioGRID) [PMID 27684187]; MARK3 (BioGRID) [PMID 27684187]; MAST4 (BioGRID) [PMID 36779422]; MCL1 (BioGRID/HPRD) [PMID 16543145, 17387146]; MDN1 (IntAct/BioGRID) [PMID 26496610]; MIA3 (BioGRID) [PMID 36779422]; MICAL3 (BioGRID) [PMID 36779422]; MISP (BioGRID) [PMID 36779422]; MKNK2 (IntAct/BioGRID) [PMID 32707033]; MPDZ (BioGRID) [PMID 36779422]; MTCH1 (IntAct/BioGRID) [PMID 30824926]; MTCL1 (BioGRID) [PMID 36779422]; MTCL2 (BioGRID) [PMID 36779422]; MTUS1 (BioGRID) [PMID 36779422]; MYC (BioGRID) [PMID 14563837]; MYL12A (IntAct/BioGRID) [PMID 30824926]; MYO9A (BioGRID) [PMID 36779422]; MYPN (BioGRID) [PMID 36779422]; NAP1L4 (BioGRID) [PMID 36779422]; NBR1 (IntAct/BioGRID) [PMID 20368287, 24879152, 30824926, 33961781, 36779422]; NEK1 (BioGRID) [PMID 36779422]; NFKB2 (BioGRID) [PMID 36779422]; NHS (BioGRID) [PMID 36779422]; NHSL1 (BioGRID) [PMID 36779422]; NIN (BioGRID) [PMID 28718761].
GSK3A interacts with NONO (BioGRID) [PMID 27684187]; NR2C2 (BioGRID) [PMID 30463901]; NUP133 (BioGRID) [PMID 33961781]; OFD1 (BioGRID) [PMID 36779422]; OGT (BioGRID) [PMID 32994395, 35271311]; OTULIN (BioGRID) [PMID 36779422]; PABPC1 (BioGRID) [PMID 27684187]; PABPC4 (BioGRID) [PMID 27684187]; PALLD (BioGRID) [PMID 36779422]; PARP1 (BioGRID) [PMID 27684187]; PARP10 (BioGRID) [PMID 29515234]; PARP8 (BioGRID) [PMID 33961781]; PASK (BioGRID) [PMID 36779422]; PCM1 (BioGRID) [PMID 36779422]; PDCL (BioGRID) [PMID 36779422]; PEAK1 (BioGRID) [PMID 36779422]; PEX5 (BioGRID) [PMID 36779422]; PFAS (BioGRID) [PMID 36779422]; PICALM (BioGRID) [PMID 36779422]; PIN1 (BioGRID) [PMID 26445356]; PKM (IntAct) [PMID 24606918]; PLEKHA4 (BioGRID) [PMID 31091453]; PLEKHA5 (BioGRID) [PMID 36779422]; PLRG1 (BioGRID) [PMID 27684187]; PNN (BioGRID) [PMID 27684187].
GSK3A interacts with POLR3B (IntAct/BioGRID) [PMID 26496610]; PPFIA1 (BioGRID) [PMID 36779422]; PPFIBP1 (BioGRID) [PMID 36736316, 36779422]; PPP1CA (IntAct/BioGRID) [PMID 27880917, 36779422]; PPP1CB (IntAct/BioGRID) [PMID 27880917, 36779422]; PPP1CC (IntAct/BioGRID) [PMID 27880917]; PPP1R13L (BioGRID) [PMID 36779422]; PPP1R2 (IntAct/BioGRID) [PMID 23602568, 27684187, 33961781, 36736316, 36779422]; PPP1R2B (BioGRID) [PMID 36736316]; PPP2CA (BioGRID) [PMID 27684187]; PPP3CA (BioGRID) [PMID 33961781, 36779422]; PPP3CB (IntAct/BioGRID) [PMID 27880917, 33961781]; PPP3CC (IntAct/BioGRID) [PMID 26186194, 28514442, 33961781]; PPP3R1 (BioGRID) [PMID 33961781]; PPP3R2 (BioGRID) [PMID 33961781]; PPP6R1 (BioGRID) [PMID 36779422]; PPP6R3 (BioGRID) [PMID 36779422]; PRKACA (BioGRID/HPRD) [PMID 11035810, 35271311]; PRKACB (BioGRID) [PMID 33961781]; PRKAR1A (BioGRID) [PMID 35271311]; PRKAR1B (BioGRID) [PMID 33961781, 36779422]; PRKCA (BioGRID/HPRD) [PMID 11035810, 11884598]; PRKCB (BioGRID/HPRD) [PMID 11035810, 11884598]; PRKCD (BioGRID/HPRD) [PMID 11035810, 11884598]; PRKCG (BioGRID/HPRD) [PMID 11035810, 11884598].
GSK3A interacts with PRKCH (BioGRID) [PMID 11884598]; PRKCZ (HPRD) [PMID 11481324]; PRKD3 (HPRD) [PMID 11035810]; PRKDC (BioGRID) [PMID 15678105]; PRKN (BioGRID) [PMID 35256949, 35509820]; PRMT3 (BioGRID) [PMID 36779422]; PRPF40A (BioGRID) [PMID 27684187]; PRSS37 (IntAct/BioGRID) [PMID 30824926]; PRUNE1 (BioGRID) [PMID 33961781, 35271311, 36779422]; PSMD1 (IntAct/BioGRID) [PMID 23602568]; PSMD8 (IntAct/BioGRID) [PMID 30824926]; PTBP1 (BioGRID) [PMID 27684187]; PTBP2 (BioGRID) [PMID 35831314]; PTMA (IntAct/BioGRID) [PMID 30824926]; PTPN12 (BioGRID) [PMID 36779422]; PTPN13 (BioGRID) [PMID 36779422]; PUF60 (BioGRID) [PMID 27684187]; PXN (BioGRID/HPRD) [PMID 16537926, 27684187]; RABEP1 (BioGRID) [PMID 36779422]; RAE1 (BioGRID) [PMID 26344197]; RAPGEF6 (BioGRID) [PMID 36779422]; RASAL2 (BioGRID) [PMID 36779422]; RASSF8 (BioGRID) [PMID 36779422]; RBM25 (BioGRID) [PMID 27684187]; RBM8A (BioGRID) [PMID 27684187].
GSK3A interacts with RC3H2 (BioGRID) [PMID 36779422]; RCAN1 (IntAct/BioGRID) [PMID 28514442, 33961781]; RCAN2 (IntAct/BioGRID) [PMID 26186194, 28514442]; RCC1 (BioGRID) [PMID 36736316]; RET (BioGRID) [PMID 36779422]; RFX7 (BioGRID) [PMID 27684187]; RGPD1 (BioGRID) [PMID 36779422]; RGPD2 (BioGRID) [PMID 36779422]; RICTOR (BioGRID) [PMID 25897075]; ROBO1 (BioGRID) [PMID 36779422]; RPL10 (BioGRID) [PMID 27684187]; RPL11 (BioGRID) [PMID 27684187]; RPL13 (IntAct/BioGRID) [PMID 30824926]; RPL15 (IntAct/BioGRID) [PMID 30824926]; RPL18 (BioGRID) [PMID 27684187]; RPL19 (IntAct/BioGRID) [PMID 27684187, 30824926]; RPL21 (BioGRID) [PMID 27684187]; RPL29 (IntAct/BioGRID) [PMID 30824926]; RPL32 (BioGRID) [PMID 27684187]; RPL36AL (BioGRID) [PMID 27684187]; RPL4 (BioGRID) [PMID 27684187]; RPL5 (BioGRID) [PMID 27684187]; RPL6 (IntAct/BioGRID) [PMID 30824926]; RPL7A (BioGRID) [PMID 27684187]; RPS15 (IntAct/BioGRID) [PMID 30824926].
GSK3A interacts with RPS15A (BioGRID) [PMID 27684187]; RPS18 (IntAct/BioGRID) [PMID 30824926]; RPS19 (IntAct/BioGRID) [PMID 30824926]; RPS2 (BioGRID) [PMID 36779422]; RPS20 (BioGRID) [PMID 27684187]; RPS26 (BioGRID) [PMID 27684187]; RPS27 (BioGRID) [PMID 27684187]; RPS3A (BioGRID) [PMID 27684187]; RPS8 (IntAct/BioGRID) [PMID 27684187, 30824926]; RPS9 (BioGRID) [PMID 27684187]; RRBP1 (BioGRID) [PMID 36779422]; RRP1B (BioGRID) [PMID 27684187]; RTN1 (BioGRID) [PMID 36779422]; RUNX1 (IntAct/BioGRID) [PMID 30824926]; SAMHD1 (IntAct/BioGRID) [PMID 28514442, 33961781]; SART1 (BioGRID) [PMID 27684187]; SBNO1 (IntAct/BioGRID) [PMID 30824926]; SBSN (IntAct/BioGRID) [PMID 30824926]; SCML1 (BioGRID) [PMID 36779422]; SCRIB (BioGRID) [PMID 36779422]; SEC16A (BioGRID) [PMID 36779422]; SF3A1 (BioGRID) [PMID 27684187]; SF3B3 (BioGRID) [PMID 27684187]; SFN (IntAct/BioGRID) [PMID 27684187, 36931259]; SGK1 (HPRD) [PMID 16543730].
GSK3A interacts with SGK3 (HPRD) [PMID 11035810]; SIPA1L1 (BioGRID) [PMID 36779422]; SIPA1L2 (BioGRID) [PMID 36779422]; SIPA1L3 (BioGRID) [PMID 36779422]; SKP1 (BioGRID) [PMID 36736316]; SLC25A11 (BioGRID) [PMID 27684187]; SLC25A3 (BioGRID) [PMID 36779422]; SLC25A5 (BioGRID) [PMID 36779422]; SLX4 (BioGRID) [PMID 37071664]; SMAD2 (BioGRID) [PMID 27684187]; SMARCA5 (IntAct/BioGRID) [PMID 30824926]; SMG7 (IntAct/BioGRID) [PMID 30824926]; SNW1 (BioGRID) [PMID 27684187]; SNX2 (BioGRID) [PMID 36779422]; SNX29 (BioGRID) [PMID 36779422]; SPAG5 (BioGRID) [PMID 36779422]; SPG21 (IntAct/BioGRID) [PMID 20368287]; SPICE1 (IntAct/BioGRID) [PMID 20368287, 27684187]; SQSTM1 (BioGRID) [PMID 36779422]; SRBD1 (IntAct/BioGRID) [PMID 28514442, 33961781]; SRP54 (BioGRID) [PMID 36779422]; SRPK1 (BioGRID) [PMID 27684187]; SRPK2 (BioGRID) [PMID 27684187]; SRRM1 (BioGRID) [PMID 27684187]; SRRM2 (BioGRID) [PMID 27684187].
GSK3A interacts with SRSF1 (BioGRID) [PMID 27684187]; SRSF3 (BioGRID) [PMID 27684187]; SSX2IP (BioGRID) [PMID 36779422]; STAT1 (BioGRID) [PMID 27684187]; STAT2 (BioGRID) [PMID 31843895]; STAU2 (BioGRID) [PMID 36779422]; STON1 (BioGRID) [PMID 36779422]; SUFU (BioGRID) [PMID 36779422]; SUGP2 (IntAct/BioGRID) [PMID 30824926]; SYAP1 (BioGRID) [PMID 36779422]; SYNRG (BioGRID) [PMID 36779422]; TALDO1 (BioGRID) [PMID 27684187]; TANC1 (BioGRID) [PMID 36779422]; TANK (IntAct/BioGRID) [PMID 30561431]; TBC1D4 (BioGRID) [PMID 27684187, 36779422]; TBC1D8 (BioGRID) [PMID 36779422]; TBL2 (BioGRID) [PMID 27684187]; TDRD3 (BioGRID) [PMID 36779422]; TEX2 (BioGRID) [PMID 36779422]; THRAP3 (BioGRID) [PMID 27684187]; TIPARP (BioGRID) [PMID 35439318]; TLR9 (IntAct/BioGRID) [PMID 30824926]; TNIK (BioGRID) [PMID 36779422]; TNKS1BP1 (BioGRID) [PMID 36779422]; TNRC18 (BioGRID) [PMID 27684187].
GSK3A interacts with TNRC6A (BioGRID) [PMID 36779422]; TNRC6B (BioGRID) [PMID 36779422]; TNS3 (BioGRID) [PMID 36779422]; TOPORS (BioGRID) [PMID 27684187]; TP53BP2 (BioGRID) [PMID 36779422]; TRAK1 (BioGRID) [PMID 36779422]; TRAK2 (IntAct/BioGRID) [PMID 26186194, 28514442, 33961781, 36779422]; TRIM25 (BioGRID) [PMID 29117863]; TRIM28 (BioGRID) [PMID 27684187]; TRIM67 (BioGRID) [PMID 36215168]; TRIO (BioGRID) [PMID 36779422]; TSR1 (BioGRID) [PMID 27684187]; TTC16 (IntAct/BioGRID) [PMID 30824926]; TTC28 (BioGRID) [PMID 36779422]; TUBG1 (IntAct) [PMID 17139249]; TUFM (BioGRID) [PMID 27684187]; TXNL1 (BioGRID) [PMID 36779422]; U2AF1 (BioGRID) [PMID 27684187]; U2AF2 (BioGRID) [PMID 27684187]; U2SURP (BioGRID) [PMID 27684187]; UBE2O (BioGRID) [PMID 36779422]; UBR5 (BioGRID) [PMID 36779422]; UBTF (IntAct/BioGRID) [PMID 30824926]; UNK (BioGRID) [PMID 36779422]; USO1 (BioGRID) [PMID 36779422].
GSK3A interacts with UTRN (BioGRID) [PMID 36779422]; VCL (BioGRID) [PMID 36779422]; VCP (BioGRID) [PMID 29540532]; VCPIP1 (IntAct/BioGRID) [PMID 30824926, 36779422]; VPS13D (BioGRID) [PMID 36779422]; VTA1 (IntAct/BioGRID) [PMID 20368287]; WASHC2A (BioGRID) [PMID 36779422]; WDR33 (BioGRID) [PMID 27684187]; WDR62 (BioGRID) [PMID 36779422]; WIPI2 (BioGRID) [PMID 36779422]; WWC1 (BioGRID) [PMID 36779422]; YBX1 (BioGRID) [PMID 27684187]; YTHDC2 (BioGRID) [PMID 36779422]; YWHAB (BioGRID) [PMID 27684187, 36736316]; YWHAE (IntAct/BioGRID) [PMID 36931259]; YWHAG (IntAct/BioGRID/HPRD) [PMID 15324660, 17353931, 27684187, 28514442, 33961781, 36931259]; YWHAH (IntAct/BioGRID) [PMID 36931259]; YWHAQ (IntAct/BioGRID) [PMID 27684187, 36931259]; ZC3H14 (BioGRID) [PMID 27684187]; ZC3H6 (BioGRID) [PMID 27684187]; ZDBF2 (BioGRID) [PMID 36779422]; ZDHHC17 (IntAct/BioGRID) [PMID 24705354]; ZNF664 (BioGRID) [PMID 33961781].
GSK3A is in a complex with APC (IntAct) [PMID 14681455, 23169527, 25200911]; APC2 (IntAct) [PMID 14681455, 23169527, 25200911]; AXIN1 (IntAct) [PMID 14681455, 23169527, 25200911]; AXIN2 (IntAct) [PMID 14681455, 23169527, 25200911]; CSNK1A1 (IntAct) [PMID 14681455, 23169527, 25200911].